microRNA set: UBAP2L
Species: Homo sapiens
Database: miEAA, miRTarBase mature

microRNAs (16):
- hsa-miR-93-3p
- hsa-miR-25-3p
- hsa-miR-3679-3p
- hsa-miR-125b-5p
- hsa-let-7a-5p
- hsa-miR-5092
- hsa-miR-484
- hsa-let-7e-5p
- hsa-miR-760
- hsa-miR-92a-3p
- hsa-miR-2355-5p
- hsa-miR-6793-3p
- hsa-let-7b-5p
- hsa-miR-320a-3p
- hsa-miR-93-5p
- hsa-let-7f-5p
